Transcription factor: ZNF443 (zinc finger protein 443)
Species: Homo sapiens
Database: ChEA3 tissue library, ovary
Content: genes co-expressed with the factor in samples of this tissue

Co-expressed genes (300):
ZNF709, ZNF564, ZNF627, ZNF700, ZNF441, SPAST, TIA1, FOXN2, RNF19A, CTD-2666L21.1, ZNF322, CTNNB1, ZNF33A, AFTPH, ZNF680, ARHGAP12, PPM1A, MAP4K3, ZBTB41, MYNN, MOB1A, CD46, HNRNPLL, ZMYM2, SP3,
RIMBP3C, ZNF248, ZNF140, WDR48, ZNF433, ZNF681, AZIN1, OXR1, COP1, CPNE3, ZNF148, PLCG2, GLRX5, ALG10B, ZNF561, CEP70, ZNF440, RBBP9, MAGT1, ZNF626, PPP1CB, ZNF730, MRPL19, FAM204A, ERGIC2,
ANKRD46, LAMP2, SAMD13, HBP1, TMED2, SF3B1, ITCH, ATL2, NDUFB1, DCUN1D1, DENND1B, ZNF625, LIN7C, SLC35A5, MFN1, ARL5B, SRP9, PLEKHF2, CREB1, PYURF, ZBTB44, CFAP36, FHIP2A, ZNF254, TMEM260,
TDRD7, AP5M1, RP11-255H23.2, ZNF184, CDC42, ZNF84, BIRC6, ZNF138, FAM8A1, SLC30A6, DPY19L4, CD24, HIPK3, DNAJB14, H2BC4, NRSN1, TRUB1, TBL1XR1, RHOQ, ZNF644, ZNF410, ZBTB1, SINHCAF, CAND1, OSBPL10,
SCYL2, ZNF107, STXBP3, PDIK1L, ARHGAP5, ADSS2, PPEF2, ENPP4, KATNBL1, ZNF91, H1-2, MAN1A2, TCAIM, TM9SF2, ZDHHC20, TMEM128, NCKAP1, PTAR1, GET3, ATG5, FASTKD2, API5, CGGBP1, ZNF32, TWF1,
SPIN1, ATF6, KLHL24, TMEM67, SLC30A9, DSG2, TSPAN6, H3-3A, ARPC5, ZNF136, ZNF708, PPP4R2, FBXO16, THADA, EDEM3, UHMK1, PAIP1, TMEM106B, PCNP, OSGEPL1, CIBAR1, IFT52, KANSL1L, ZNF879, FZD3,
ZNF791, RLF, RPS7, ZNF800, TMEM230, ZNF451, PPP1R9A, SACM1L, DDX6, TRAPPC8, SERP1, XRCC5, SKIL, SUCO, UBL5, PRKRA, C3orf38, PTCD3, TBK1, UFL1, GABPA, ADD3, LCA5, TMEM165, XPO1,
CAPN7, REEP3, THNSL1, NSL1, EXOC1, PHIP, CLOCK, SLC30A7, CMTM6, TMTC3, PPP2R5A, LYPLA1, CTC-412M14.5, DYRK2, FRS2, ZNF572, ARFIP1, DNASE2, VTCN1, ZNF93, SYAP1, MRPL42, SNX13, MAP9, TMED10,
PPA1, ZNF14, ZNF420, CEP97, CAPZA2, PLLP, ZNF117, SIX4, FBXO3, DDOST, MRPS35, BNIP3P8, RAB2A, ATRAID, MKLN1, DRAM2, ABHD13, ZNF292, MTERF3, ATP6AP2, RAB3GAP2, MIA2, ARL6IP5, FNBP1L, ELMOD2,
GORAB, PREPL, RICTOR, RBBP4, TRMT1L, RIMBP3, CCNT2, PIGC, RP11-1081M5.3, ZNF816, CLASP2, CALM2, VPS13C, FBXL3, REST, ATP6V1A, CUL5, COXFA4, ZBTB10, CLTC, VN1R85P, SUB1, CUL2, TMEM33, ZBTB33,
GPHRB, HEATR5A, ZNF253, PCMTD2, PDS5A, ANKIB1, ZBTB8OSP1, ADAM17, SHOC2, NPC2, VMP1, NDUFS1, PRDX2, DENND4C, MAT2B, KRIT1, GDAP2, BMPR1A, ZMPSTE24, RNF170, RPL18A, RAB18, NDUFB7, MAGED2, MIER1,
ZNF354B, CARNMT1, EDEM2, PDCD10, HIBCH, ITGB8, BNIP3P40, ZNF25, OSBPL8, TMSB4X, APPL1, LRBA, RNF138, H2AC19, B3GNT2, POLR2K, ZBTB6, SCAMP1, ZNF98, ARL5A, CRNKL1, NCOA4, KIAA0232, HLTF, NUP133
